Disease: Camurati-Engelmann disease
Species: Homo sapiens
Database: Rat Genome Database disease ontology annotations
Description: An osteosclerosis characterized by the cortical thickening of the diaphyses of the long bones.
Identifier: DOID:4997
Synonyms: CAEND; Camurati-Engelmann syndrome; CED; diaphyseal dysplasia; diaphyseal hyperostosis; Engelman's disease
Parent terms: is a monogenic disease; is a osteochondrodysplasia; is a osteosclerosis
Child terms with annotated genes: Camurati-Engelmann disease 1 (1); Camurati-Engelmann disease 2 (1); Progressive Diaphyseal Dysplasia 1 (1)
Evidence codes: EXP inferred from experiment; IAGP association of genotype and phenotype; ISS sequence or structural similarity

Genes annotated directly (3):
- TGFB1 (transforming growth factor beta 1): EXP from CTD; IAGP from ClinVar; IAGP from ClinVar PMID:10973241; 1 more
- MITF (melanocyte inducing transcription factor): ISS from MouseDO
- COL9A3 (collagen type IX alpha 3 chain): IAGP from ClinVar PMID:28492532

Further genes annotated to more specific terms (1):
- TGFB2 (transforming growth factor beta 2)
